Mesomelia
Homo sapiens, Enrichr library Rare Diseases AutoRIF ARCHS4 Predictions

Set type: genes associated with a disease
Resource: https://amp.pharm.mssm.edu/geneshot/

Genes (200):
DAG1, B4GALNT4, NEO1, PXDN, PRRC2B, TMEM63B, NFATC4, NRBP2, TRIO, MEIS3, SH3PXD2A, B4GALT2, SCRIB, MAP4, CTIF, MPRIP, EPN1, CUL7, AGRN, AFAP1, PTPRF, AJUBA, RAB11FIP3, ASAP2, ZC3H7B,
FBLN1, GLIS2, CELSR2, PLXNA3, NR2F2, NCKAP1, SLIT2, MAVS, CAMSAP3, FBXL19, DENND2B, SIX5, SERPINH1, NDST1, LRP5, NXN, SPON1, TIMP2, MEGF8, FOXP4, POFUT2, PTOV1, LAMB2, CKAP4, ADGRA2,
FSTL1, ADAMTS7, SYDE1, KDELR1, PTMS, SLC12A4, CDH2, AMOTL1, FGFRL1, PPFIA3, HEG1, PLOD1, LAMB1, SMO, BCAM, PTPRK, HDLBP, LOXL2, PTPRS, TCAF1, EHD2, AFDN, RBFOX2, GANAB, COL27A1,
RAB11FIP5, CDK16, SH3BP4, CD151, MXRA8, SCARF2, ATN1, ATRN, AGAP1, COL4A5, ACAP3, SEPTIN11, COL12A1, GPSM1, FKBP10, NOTCH3, GPC1, NFE2L1, PDGFRB, CDH11, DCHS1, PCGF2, KIRREL1, CRIM1, SPTBN2,
PLCD3, SH3PXD2B, CD276, MXRA7, PIK3R2, FKBP9, COL16A1, TEAD1, MTCL2, DDR1, CDC42BPB, CEP170B, CHST3, PLXNA1, GPR107, AMOTL2, COL5A1, LRP3, ABL1, CHPF, P3H3, PLXNB2, MLLT1, EPHB4, LRP1,
CCN2, TNRC18, ADCY6, RAI1, VASN, PTPN21, ACTN4, COL18A1, CNOT12, STC2, LOXL1, CYTH2, RHBDF1, DOCK1, LSS, GIPC1, SHROOM3, TNPO2, EVC, MEX3D, DAB2IP, MYO1C, NT5DC2, SNX33, PLXNB1,
CREB3L1, ZNF462, RAD23B, GTF3C1, DLG5, LAMC1, BCAR1, ZNF358, YAP1, ZNF664, CTNND1, ARHGAP39, DBN1, COL5A2, EFEMP2, MTSS2, TMEM132A, MRC2, COL1A1, PHLDB1, TRAM2, NR2F1, PARVA, LAMA5, BMP1,
CDC42EP1, ARHGEF17, IGF2BP2, PTK7, FBN1, LLGL1, OBSL1, TMEM184B, ASAP3, SDC3, KIF1C, SLC39A7, CLMP, ZNF532, RRBP1, SOX9, NLGN2, CSNK1E, COL6A1, ARHGAP35, EXT1, ANKRD52, LZTS2, TEAD3, IRS1
